# progressive microcephaly with simplified gyral pattern and cerebellar hypoplasia

Organism: Saccharomyces cerevisiae S288C
Source: Alliance of Genome Resources disease annotations
Evidence codes: IEA electronic annotation

A congenital nervous system abnormality characterized by severe to profound global developmental delay with inability to sit or walk independently, almost no cognitive development, poor visual fixation, and absent speech; progressive, severe microcephaly; and notable structural brain abnormalities apparent on brain imaging, including simplified gyral pattern, lissencephaly, partial or complete agenesis of the corpus callosum, enlarged ventricles, and cerebellar hypoplasia, that has material basis in heterozygous mutation in the CRNKL1 gene on chromosome 20p11.

Associated genes (1):
- CLF1 (Clf1p): implicated via orthology, IEA based on CRNKL1 (Hsa)

Identifier: DOID:0070716
Synonyms: MGCH; MICROCEPHALY, PROGRESSIVE, WITH SIMPLIFIED GYRAL PATTERN AND CEREBELLAR HYPOPLASIA
Parent terms: is a autosomal dominant disease; is a congenital nervous system abnormality
